Organism: Mus musculus
Source: miEAA, GO Annotations indirect mature

microRNAs (6):
- mmu-miR-297a-5p
- mmu-miR-495-3p
- mmu-miR-320-3p
- mmu-miR-340-5p
- mmu-miR-1192
- mmu-miR-15a-5p

microRNA set: G protein-coupled purinergic nucleotide receptor activity (GO:0045028)
